GO term: rhombomere 3 structural organization
Species: Mus musculus
Database: Gene Ontology annotations
Description: The process that contributes to creating the structural organization of rhombomere 3. This process pertains to the physical shaping of a rudimentary structure. Rhombomeres are transverse segments of the developing rhombencephalon. Rhombomeres are lineage restricted, express different genes from one another, and adopt different developmental fates. Rhombomeres are numbered in an anterior to posterior order.
Identifier: GO:0021659
Synonyms: rhombomere 3 structural organisation
Parent terms: is a rhombomere structural organization; part of rhombomere 3 morphogenesis
Aspect: biological process
Evidence codes: IDA direct assay

Genes annotated directly (1):
- Egr2 (early growth response 2): involved in, IDA PMID:8093858
